Kinase: EEF2K (eukaryotic elongation factor 2 kinase)
Species: Homo sapiens
Database: KEA3, The Kinase Library library
Content: substrates predicted from peptide-array kinase motifs

Predicted substrates (845):
EGFR, CARHSP1, KIF13A, SRSF7, FEN1, NDFIP2, MFAP1, TANC2, YBX2, PLA2G4A, PRKCD, ZRSR2, ZMYM3, RAF1, BOD1L1, ZNF592, CDK5, RANBP2, RASAL2, PGK1, PPL, RAP1GAP, KIF4A, VRK2, FAM13A,
RCN1, U2AF1L4, APC, CGN, NUMBL, PTK2, MYH2, KMT2E, PGBD3, DKC1, PI4KA, MFSD2B, PPIP5K2, GRIN1, NR2F6, TRPM7, NAV2, CDC7, LOC102724594, PUM2, PATZ1, PALM2AKAP2, WDR11, NDUFB1, NOX5,
ZIC2, PLEKHA3, WASHC2A, NOTCH2, TAF3, IRAG2, PRKD3, RPS6KC1, TSN, DIP2B, PDS5B, STK4, TUBB2A, STX6, DNAJC1, ACIN1, ING5, EPS8L2, SMAD4, PRICKLE1, TUBB4A, PHF2, STX4, TERF2, RPL4,
USP6, SLC12A5, TUT7, CREB1, GPATCH11, KCNH2, NUP93, PRR5L, PGK2, PLCB3, S1PR1, MOB3C, LASP1, STK25, MLPH, BRCA2, CYTH1, BORA, PLK1, TUBB8, HNRNPA2B1, STK26, NSD2, GIGYF2, HNRNPA3,
APTX, FGA, NF2, NUP35, CWF19L2, DIP2C, STK3, TMEM237, RAPH1, SPEN, PSEN1, FKBP3, MSH6, NSMCE4A, ZZEF1, FAM131B, EPS8, VDAC2, PARVA, DSP, LPP, RPS27L, RBM25, ATP8B2, ILF3,
MAP1LC3B, CCDC85C, RGPD1, PTDSS1, MSL3B, AHNAK, FOXJ2, PIK3C2A, VRK1, NUP153, NHERF1, PDXDC1, TCF3, TRA2B, PINX1, SF3B1, DARS1, KCNJ12, DNM3, UTP15, CASR, PYGO2, CDR2L, LIMK2, EAPP,
EIF2S1, NARS1, LRRFIP2, PELI1, MED12, TOPORS, RGPD4, H3C6, CIT, ACTR10, LMNA, TPI1, ATIC, SLC6A4, SLC6A3, TMEM38A, GTF3C2, ABCC4, TRIP12, SLC39A10, SACK1H, SCN5A, RAP1B, INF2, ZNF687,
IFI16, H3C11, PAK2, BCLAF1, PLIN5, ITCH, CCDC9B, YBX3, PRCC, REV3L, TARS1, DCLRE1C, STK38, HDGFL2, GMPS, LBR, MELK, DVL2, CALHM2, EVI2A, NPM1, ANKRD17, MYH6, RASSF8, SMARCC1,
HOOK2, SSTR2, CENPK, VEPH1, SOCS6, BCR, ZNF407, CASP10, TMPO, PHLDB2, TMEM169, LTB4R, PFKFB2, PRAG1, ZBTB48, CHD8, MAP4K3, AGL, UFD1, SYK, GNAT2, PINK1, POLDIP2, FRMD4B, DAP3,
ARHGAP17, SRRM1, TAMALIN, KIF14, FNBP1, MAP7D3, CHD1L, FMNL3, AAK1, RNF213, CKAP2, CPSF7, CDK12, RASGRP3, CAPN1, CLDN18, FSCN1, HSP90AA1, GMPR2, FBXW7, RASA1, KIRREL1, MYOD1, TCP11L1, BPTF,
AFF1, SHOC2, HNRNPA1, ZNF24, SHC1, NEB, MAP3K5, SON, MIGA2, STAG1, ANKRD12, BAX, PLEKHA4, DAG1, PCDH9, ECE1, CDC42BPA, MYO10, MISP3, FOXM1, HAUS8, METAP2, CREM, SPAST, TACC2,
EXOC1, ATRX, MCM4, PES1, FMNL2, CHRM1, H3C12, FN1, CHAT, CTNND1, MYO5B, OBI1, MYH3, ASXL2, PACSIN2, SCN1A, AFAP1L1, EFCAB14, MTSS1, CAVIN3, ZIC5, GNAT3, TRPC3, RNPC3, COBLL1,
ZIC1, H3C8, RPS27, PPP2R5A, PEG3, CYP2E1, PGRMC1, PTTG1, BUD13, NRF1, ERF, KCNN4, RNPS1, PRPF31, MAP1B, RIF1, ERCC5, RICTOR, JUP, CERT1, SPAG9, STK38L, IRF3, CAMLG, DRD2,
ALYREF, MICALL1, TRPV6, BAZ1A, SNRPA1, DCAF1, SAMD14, H3C7, EP300, MAP3K11, UBTF, MAP1A, THOC5, SYT6, DIP2A, EHBP1, HNF4A, H3C1, SCNM1, SMN2, EIF4E, MYO9B, TLN1, CAVIN2, TP63,
LARP1, LRCH2, TUBB, ZFYVE26, ASIC2, USP47, NOXO1, GCN1, AKT1S1, SPRY2, PUM1, GNAI2, MIS18BP1, CBX3, PPP1R12A, NDRG1, NIPBL, IRS4, CHAF1B, SH3RF2, ECT2, CDK17, NR1I3, PKP1, DNTTIP2,
PPHLN1, ARHGEF40, KATNA1, MYOM1, PRKD2, NLGN4X, EIF3A, RGPD3, CASKIN2, SNAPIN, NAB2, VDR, KMT2A, TNRC6C, GPRC5A, PEAK1, CUX1, JPH1, PLEKHA5, PRPF40A, SF1, CDCA2, TNPO1, MLLT3, ABLIM1,
PDGFRA, ILK, PKD2, MYH7, HNRNPF, YES1, HPSE, MYH4, BAIAP2L1, SMIM1, NOPCHAP1, INCENP, CEP170B, ATP11A, TOR4A, MYH10, FXR2, NDE1, MCM2, HDAC5, PPP6R3, PLD1, PYGB, MEPCE, GIT2,
BCL2L13, RPL7, ADAR, CEP41, FRK, ATP7A, STRN, HYCC2, IRS2, NOLC1, IMMT, FGD6, NECTIN4, MORC3, PHLPP1, RORA, SPEG, EIF4A3, CIRBP, CUL4B, EP400, TMEM245, RTN2, EIF2S2, EDF1,
BRD8, ZRANB2, FHOD1, SPTBN1, MICAL1, DMAP1, ASPM, RPP25, VAMP4, SLC20A2, H1-10, RPL3, DAPK3, MBP, PRKAB1, H3C3, TUBB6, POLD1, SLC25A3, ARMC1, KIF2C, WDR37, CD36, GSDME, MLLT6,
BARD1, HMGB1, APBA3, KIF3A, CRIP2, MTSS2, RBM34, NAV1, VAPB, TNNI3, CCDC6, TOPBP1, TNNT2, ACVR1, ZNF174, OBSCN, ZNF564, MDM2, CLASP1, ITPR3, PHIP, FTSJ1, CSNK2B, UPK3BL1, ITGB4,
NFXL1, CHAF1A, COL17A1, PRKD1, ERBB4, MYH9, LRCH1, HADH, SH3RF1, ERCC6L, HNRNPD, KATNIP, ADCY2, VAPA, MYH13, CNTROB, RFC1, ADRA1A, GNAT1, ADRA2A, SLC45A4, TRPV4, TJP2, ASAP1, GIT1,
FGD3, SRSF4, SLC9A1, RACK1, CSPG4, DGKG, KCNQ1, SRSF2, CDK16, UBP1, GRB7, MPIG6B, SCAF1, CHEK2, RGPD2, MYH1, PDLIM4, TUBB2B, PARD6B, CTNNA1, NSF, TP53, MINK1, PLEK, AMOTL2,
MAFG, TCF25, LUC7L2, OSBPL11, TRMO, TAF6L, ARHGEF26, KMT2B, MAPRE2, DCP1A, ARHGAP19, PNP, ERBIN, FXYD1, HK2, EIF2AK4, PYM1, HNRNPA1L2, RHBDF2, DPF2, HSPB1, CORO1A, RBL2, MYL9, SRRM2,
BIVM-ERCC5, UBXN7, AURKB, HOXA9, KDM1A, EMC2, SUPT16H, TBXA2R, BBX, MKI67, LRP6, NFE2L2, ATP8B1, CGAS, CYP3A4, HASPIN, SRSF8, PCDH7, DIAPH2, ZDHHC8, ARVCF, RABGEF1, PI4KB, MAP4K1, USP32,
SACK1F, RRP15, CTDP1, VHL, SNRK, BRAT1, EXPH5, POLR1G, H1-2, AKTIP, CCDC8, ARHGAP11A, PKP4, VASP, KRAS, MORC2, PEBP1, NAT10, WWC1, CLCN1, LDB1, PLEKHH1, HCN2, C2CD2, MFN1,
NUMB, MOSPD3, BEND3, U2AF1, PLD2, PA2G4, CYTH2, MAPK15, TNS1, NPHP4, DCBLD1, BMS1, DDX27, RRAS2, ARHGAP18, SNUPN, LRRK2, GTF2I, CARMIL2, CLIP2, MAP3K1, FHDC1, NOP2, PHF14, C2CD2L,
SECISBP2L, HSP90AB1, HRAS, NUSAP1, CBX8, PEAR1, MCRS1, KIN, GNAI1, THRAP3, MAP7, MSX2, KIAA0930, PIMREG, RASSF1, WNK1, DOCK8, PRP4K, ARHGAP21, CD226, BRPF1, TUBB8B, TTN, DOT1L, KIAA1143,
LATS2, DNMT1, BRAF, ZC3H11B, CDH5, MYH8, FOXG1, POF1B, HSF1, CLINT1, POM121C, TTC7A, TSC22D4, SEC16A, ELMO2, KANSL1, WASHC2C, KCNA5, LMNB1, DYNC1LI2, ANXA1, ADCY9, MADD, GPR37, ZCCHC17,
YBX1, CHD6, DTL, ZC3H11A, MYBBP1A, H3C4, SEPTIN9, RPAP2, LIMCH1, GNAI3, CHD1, ERBB2, STK24, HCK, SRPRA, LIG3, TTF1, MTCL2, SRC, ADD1, CDKN1C, PARVB, SRGAP2, RNMT, DOCK7,
FYN, TFCP2L1, BECN1, CCDC124, MAPKAP1, ARAP3, HERC1, TNRC18, GSTA4, DDX21, FAM133B, DSG2, TRIOBP, SUGT1, DAB2IP, ZNF830, TICRR, SPIRE1, PPM1H, CCDC88A, SLK, PAPSS2, OFD1, GATAD2A, DYNC1H1,
USP31, SMPD3, GPKOW, CLTC, PTGDR2, NCAPH, LYAR, TRA2A, LCK, FASN, CAMK2G, HMGN3, LRRFIP1, NUP133, RAB3GAP1, ZC3HC1, EPRS1, OGFR, TGM1, RET, AQP1, GOLGA3, UIMC1, PRRC2A, CIC,
ADAM10, H3C10, FIP1L1, VIM, MSL3, IDH2, ABI1, FFAR4, TUBB4B, LMCD1, DERL1, FLII, PLEC, QKI, MAP3K7, NOP58, ABI2, MYBPC2, EVA1B, MYO3A, RPS14, UNK, CARMIL1, CDK13, TLN2,
H3C2, TNIK, SLC44A2, AHR, DAPP1, LYN, SMN1, AKAP5, CD5, RASGEF1A, SPN, BLM, CYTH3, STK10, PTPN1, SHB, LIMS1, GRB2, TMEM176B, RAP1A, TRRAP, PSMD3, NCF4, PDCD11, NRAS,
RB1, SSTR5, CENPT, MAP4K2, HECW1, KCNJ8, EPB41L2, KIAA1549L, VDAC1, REPS1, LATS1, PLCH1, PARD6G, CENPF, MYO1G, MPHOSPH6, TBC1D4, SAFB2, ALDOA, KHDRBS1
